Highly expressed in Hepatocyte derived
Homo sapiens, miEAA, Cellular miRNAome Highly expressed mature

microRNAs (12):
hsa-let-7a-5p, hsa-let-7f-5p, hsa-let-7g-5p, hsa-miR-122-5p, hsa-miR-127-3p, hsa-miR-148a-3p, hsa-miR-192-5p, hsa-miR-194-5p, hsa-miR-21-5p, hsa-miR-26a-5p, hsa-miR-27a-3p, hsa-miR-30d-5p
